CCDC142
Homo sapiens, miEAA, NPInter mature

microRNAs (7):
hsa-miR-144-3p, hsa-miR-221-3p, hsa-miR-328-3p, hsa-miR-485-3p, hsa-miR-532-3p, hsa-miR-615-3p, hsa-miR-6884-5p
